# filopodium assembly

Organism: Bos taurus
Source: Gene Ontology annotations
Aspect: biological process
Evidence codes: IBA biological aspect of ancestor; IEA electronic annotation; ISS sequence or structural similarity

The assembly of a filopodium, a thin, stiff protrusion extended by the leading edge of a motile cell such as a crawling fibroblast or amoeba, or an axonal growth cone.

Genes annotated directly (2):
- FGD2 (FYVE, RhoGEF and PH domain containing 2): involved in, IBA
- SPEF1 (sperm flagellar 1): involved in, IEA; ISS

Genes annotated directly: involved in, IEA (6):
FGD1, FMNL3, PPP1R9B, S1PR2, SRGAP2, VSTM5

Identifier: GO:0046847
Parent terms: is a plasma membrane bounded cell projection assembly
